Organism: Mus musculus
Source: DrugCentral

Targets (5):
- Adra2c (adrenergic receptor, alpha 2c): pKi 9.22; gpcr
- Htr1b (5-hydroxytryptamine (serotonin) receptor 1B): antagonist; pKi 8.3; gpcr
- Adra2b (adrenergic receptor, alpha 2b): pKi 9.22; gpcr
- Htr5a (5-hydroxytryptamine (serotonin) receptor 5A): antagonist; pKi 6; gpcr
- Adra2a (adrenergic receptor, alpha 2a): pKi 9.22; gpcr

Compound: yohimbine
